respiratory chain complex IV
Candida dubliniensis CD36, Gene Ontology annotations

A part of the respiratory chain, containing the 13 polypeptide subunits of cytochrome c oxidase, including cytochrome a and cytochrome a3. Catalyzes the oxidation of reduced cytochrome c by dioxygen (O2).

Identifier: GO:0045277
Synonyms: cytochrome c oxidase complex
Parent terms: is a cytochrome complex; is a respiratory chain complex; is a transmembrane transporter complex; is a oxidoreductase complex
Aspect: cellular component
Evidence codes: IEA electronic annotation

Genes annotated directly: part of, IEA (5):
- CD36_73570 (uncharacterized protein)
- CD36_35245 (uncharacterized protein)
- CD36_81460 (uncharacterized protein)
- CD36_64885 (cytochrome c oxidase subunit VIb)
- CD36_08120 (uncharacterized protein)
